# Thrombocytopenia 1

Organism: Homo sapiens
Source: Rat Genome Database disease ontology annotations
Evidence codes: EXP inferred from experiment; IAGP association of genotype and phenotype

Genes annotated directly (2):
- GATA1 (GATA binding protein 1): IAGP PMID:12200364
- WAS (WASP actin nucleation promoting factor): EXP from CTD; IAGP from ClinVar; IAGP from OMIM; 24 more

Identifier: DOID:9000557
Synonyms: THC1; X-linked thrombocytopenia 1
Parent terms: is a X-linked monogenic disease; is a thrombocytopenia
